Organism: Homo sapiens
Source: DGIdb

Targets (9):
- ALDH1A1 (aldehyde dehydrogenase 1 family member A1): DTC
- ALOX15 (arachidonate 15-lipoxygenase): DTC
- ALOX15B (arachidonate 15-lipoxygenase type B): DTC
- CYP3A4 (cytochrome P450 family 3 subfamily A member 4): DTC
- KDM4E (lysine demethylase 4E): DTC
- MAPT (microtubule associated protein tau): DTC
- TP53 (tumor protein p53): DTC
- USP1 (ubiquitin specific peptidase 1): DTC
- VDR (vitamin D receptor): DTC

Compound: 4-METHOXYDALBERGIONE
